Organism: Candida albicans SC5314
Source: Gene Ontology annotations
Aspect: molecular function
Evidence codes: IEA electronic annotation

Genes annotated directly (1):
- ISU1 (iron-binding protein): enables, IEA

GO term: iron-sulfur cluster chaperone activity
Binding to an iron-sulfur cluster and delivering it to an acceptor molecule.
Identifier: GO:0140132
Synonyms: iron-sulfur cluster carrier activity
Parent terms: is a metallochaperone activity
